lipoate biosynthetic process
Xenopus laevis, Gene Ontology annotations

The chemical reactions and pathways resulting in the formation of lipoate, 1,2-dithiolane-3-pentanoate, the anion derived from lipoic acid.

Identifier: GO:0009107
Synonyms: lipoate anabolism; lipoate biosynthesis; lipoate formation; lipoate synthesis; lipoic acid anabolism; lipoic acid biosynthesis
Parent terms: is a fatty acid biosynthetic process; is a lipoate metabolic process; is a sulfur compound biosynthetic process
Aspect: biological process
Evidence codes: IEA electronic annotation

Genes annotated directly (1):
- lias.S (lipoic acid synthetase S homeolog): acts upstream of or within, IEA
